adult sense organ
Drosophila melanogaster, FlyEnrichr library Anatomy GeneRIF

Set type: genes linked to the term through PubMed papers that mention both

Genes (24):
AGO1, elB, Fmr1, hth, bsk, Pph13, hb, Gr2a, wg, noc, N, oc, toy, Lar, Myc, Su(H), ey, Rbfox1, Ptp69D, ninaE, dpp, sdk, gl, salm
